Pseudochirops cupreus: curated Gene Ontology annotations
Source: UniProt-GOA
Evidence codes: ISS sequence or structural similarity

mitochondrial inner membrane (cellular component, GO:0005743)
- MT-CYB (Cytochrome b): located in, ISS
